Organism: Xenopus tropicalis
Source: Alliance of Genome Resources disease annotations
Evidence codes: IEA electronic annotation

Associated genes (9):
- hgf (hepatocyte growth factor): implicated via orthology, IEA based on Hgf (Rno)
- mt3 (metallothionein-like): implicated via orthology, IEA based on Mt3 (Rno)
- ret (ret proto-oncogene): marker via orthology, IEA based on Ret (Rno)
- atf2 (activating transcription factor 2): marker via orthology, IEA based on Atf2 (Rno)
- clu (clusterin): marker via orthology, IEA based on Clu (Rno)
- ndufa5 (NADH:ubiquinone oxidoreductase subunit A5): marker via orthology, IEA based on Ndufa5 (Rno)
- cd59 (CD59 molecule (CD59 blood group)): marker via orthology, IEA based on Cd59b (Rno)
- adcyap1 (adenylate cyclase activating polypeptide 1 (pituitary)): marker via orthology, IEA based on Adcyap1 (Rno)
- gfra1 (GDNF family receptor alpha 1): marker via orthology, IEA based on Gfra1 (Rno)

Further genes annotated to more specific terms (45):
- mhc1-uaa (major histocompatibility complex, class I, UA alpha chain)
- mhc1-uba13.2 (major histocompatibility complex, class 1, UB alpha chain, subfamily 13, member 2)
- mhc1-uba16.4 (major histocompatibility complex, class 1, UB alpha chain, subfamily 16, member 4)
- cdk5r1 (cyclin-dependent kinase 5, regulatory subunit 1 (p35))
- LOC100490728 (major histocompatibility complex class I-related gene protein-like)
- ppia (peptidylprolyl isomerase A (cyclophilin A))
- cdk5 (cyclin-dependent kinase 5)
- tubb2b (tubulin beta 2B class IIb)
- mhc1-uba16.3 (major histocompatibility complex, class 1, UB alpha chain, subfamily 16, member 3)
- mhc1-uba7.4 (major histocompatibility complex, class 1, UB alpha chain, subfamily 7, member 4)
- mhc1-uba7.2 (major histocompatibility complex, class 1, UB alpha chain, subfamily 7, member 2)
- ntrk2 (neurotrophic receptor tyrosine kinase 2)
- mr1l (major histocompatibility complex, class I-related like)
- bdnf (brain-derived neurotrophic factor)
- mhc1-uba5 (major histocompatibility complex, class 1, UB alpha chain, subfamily 5)
- mhc1-uba7.6 (major histocompatibility complex, class 1, UB alpha chain, subfamily 7, member 6)
- mhc1-uba12 (major histocompatibility complex, class 1, UB alpha chain, subfamily 12)
- mhc1-uba2 (major histocompatibility complex, class 1, UB alpha chain, subfamily 2, member 1)
- mhc1-uba13 (major histocompatibility complex, class 1, UB alpha chain, subfamily 13, member 1)
- tp53 (tumor protein p53)
- tubb3 (tubulin beta 3 class III)
- mhc1-uba1.2 (major histocompatibility complex, class 1, UB alpha chain, subfamily 1, member 2)
- mhc1-uca (major histocompatibility complex, class 1, UC alpha chain)
- mymk (myomaker, myoblast fusion factor)
- mhc1-uba7.3 (major histocompatibility complex, class 1, UB alpha chain, subfamily 7, member 3)
- mhc1-uba16.2 (major histocompatibility complex, class 1, UB alpha chain, subfamily 16 member 2)
- mhc1-uba13.3 (major histocompatibility complex, class 1, UB alpha chain, subfamily 13, member 3)
- mhc1-uba14 (major histocompatibility complex, class 1, UB alpha chain, subfamily 14)
- tubb6 (tubulin beta 6 class V)
- mhc1-uba15 (major histocompatibility complex, class 1, UB alpha chain, subfamily 15)
- azgp1 (provisional) (alpha-2-glycoprotein 1, zinc-binding (provisional))
- mhc1-uba16 (major histocompatibility complex, class 1, UB alpha chain, subfamily 16, member 1)
- mhc1-uda (major histocompatibility complex, class 1, UD alpha chain)
- mhc1-uba13.5 (major histocompatibility complex, class 1, UB alpha chain, subfamily 13, member 5)
- tubb1 (tubulin beta 1 class VI)
- LOC100488106 (peptidyl-prolyl cis-trans isomerase)
- tubb (tubulin beta class I)
- tubb4a (tubulin beta 4A class IVa)
- LOC101734387 (major histocompatibility complex class I-related gene protein-like)
- mhc1-uba6 (major histocompatibility complex, class 1, UB alpha chain, subfamily 6, member 1)
- mhc1-uba2.2 (major histocompatibility complex, class 1, UB alpha chain, subfamily 2, member 2)
- mhc1-uba4 (major histocompatibility complex, class 1, UB alpha chain, subfamily 4)
- tubb4b (tubulin beta 4B class IVb)
- mhc1-uba13.4 (major histocompatibility complex, class 1, UB alpha chain, subfamily 13, member 4)
- mhc1-uba7.5 (major histocompatibility complex, class 1, UB alpha chain, subfamily 7, member 5)

Disease: facial nerve disease
A cranial nerve disease that is located in the facial nerve (seventh cranial nerve.
Identifier: DOID:1756
Synonyms: acquired facial neuropathy; cranial nerve VII diseases; cranial nerve VII disorders; Facial Myokymia; Facial Myokymias; facial nerve diseases
Parent terms: is a mouth disease; is a cranial nerve disease
Child terms with annotated genes: Moebius syndrome (1); facial neuralgia (5); facial paralysis (9); Melkersson-Rosenthal syndrome (30)
